Cell type: Cardiovascular cell, Fetal liver
Species: Homo sapiens
Database: CellMarker 2.0
Papers: Comparative analysis of cell lineage differentiation during hepatogenesis in humans and mice at the single-cell transcriptome level. Cell research 2020 (PMID 32690901)
Tissue: Fetal liver
Condition: normal

Marker genes (1):
- ITGB4 (integrin subunit beta 4): experiment (PMID 32690901)
